chromatolysis
Mus musculus, Mouse Genome Informatics, Mammalian Phenotype annotations of single-gene genotypes

the dissolution of the granules of chromophil substance in a nerve cell body that may occur in injured cells or axons

Identifier: MP:0002883
Parent terms: is a abnormal neuron morphology

Genes whose perturbation gives this phenotype (6):
- Pitpna (phosphatidylinositol transfer protein, alpha): Pitpna<vb>/Pitpna<vb> PMID:9182797
- Gdap1 (ganglioside-induced differentiation-associated-protein 1): Gdap1<tm1.2Geno>/Gdap1<tm1.2Geno> PMID:25860513
- Atp8a2 (ATPase, aminophospholipid transporter-like, class I, type 8A, member 2): Atp8a2<wl-vmd>/Atp8a2<wl-vmd> PMID:1634998
- Zfp106 (zinc finger protein 106): Zfp106<tm1a(KOMP)Wtsi>/Zfp106<tm1a(KOMP)Wtsi> PMID:26604141
- Dst (dystonin): Dst<dt-37J>/Dst<dt-37J>
- Cdk5 (cyclin dependent kinase 5): Cdk5<tm1Kul>/Cdk5<tm1Kul> PMID:11517264
